Organism: Mus musculus
Source: miEAA, miRBase Seed family mature

microRNAs (3):
- mmu-miR-590-5p
- mmu-miR-21a-5p
- mmu-miR-21c

microRNA set: AGCUUAU
